immunodeficiency, common variable, 2
Homo sapiens, GenCC gene-disease validity submissions

Identifier: MONDO:0009413

Genes (1):
- TNFRSF13B (TNF receptor superfamily member 13B): strong (autosomal recessive, Ambry Genetics); definitive (autosomal recessive, ClinGen) PMID:11371359 PMID:11429549; strong (autosomal recessive, Labcorp Genetics (formerly Invitae)) PMID:16007086 PMID:16007087; limited (autosomal dominant, Labcorp Genetics (formerly Invitae)) PMID:26563668 PMID:27250108; 2 more
